Disease: spermatogenic failure 103
Species: Homo sapiens
Database: Rat Genome Database disease ontology annotations
Description: A spermatogenic failure that is characterized by male infertility due to nonobstructive azoospermia resulting from meiotic arrest and that has material basis in homozygous or compound heterozygous mutation in the MEI1 gene on chromosome 22q13.
Identifier: DOID:0081470
Parent terms: is a autosomal dominant disease; is a spermatogenic failure
Evidence codes: IAGP association of genotype and phenotype

Genes annotated directly (1):
- MEI1 (meiotic double-stranded break formation protein 1): IAGP from ClinVar; IAGP from OMIM
